Organism: Homo sapiens
Source: Harmonizome dataset DisGeNET Gene-Disease Associations
Set type: disease
Association: gene-disease associations curated from genetic association studies
Measurement: genetic association by data aggregation from genome-wide association and other genetic association studies

Genes (113):
ADAM9, ADAMTS1, AGT, AHSA1, AIMP2, AKT1, APEX1, ARHGEF7, ASCC1, BCL2, CACNA1C, CASP9, CAV1, CAV3, CCL2, CCR2, CD34, CD40, CD40LG, CD68, CD80, CD86, CRK, CST3, CTSB,
DNM1L, DPEP2, F2R, F2RL1, FOXO3, FSD1, FSD1L, GAB1, GABPA, GBP1, GJA1, GORASP1, GRAP2, GRN, HMOX1, IDO1, IFNA1, IFNA13, IFNA2, IFNG, IL10, IL13, IL17A, IL18, IL1B,
IL1RN, IL2, IL21R, IL22, IL33, IL37, IL4, IL6, IRF9, IRX5, KCND2, KCNJ2, KMO, LGALS3, MAPK1, MAPK14, MAPK3, MMP3, MST1, MT-CO2, NFAT5, NFE2L2, NFKB1, NLRP3, NOX4,
NPPA, NR1I2, NUP98, OGN, PI3, PKNOX1, POLDIP2, PPARGC1A, PPARGC1B, PTEN, PTGS2, PTPRC, RELA, RNF19A, S100A4, SEMA6A, SEMA7A, SLC17A5, SLC52A1, SLC52A2, SMAD3, SP1, SPARC, SPRY1, STAT1,
STAT3, SYT1, TGFB1, THBS2, TICAM1, TNF, TNNI3, TRAF6, TRIM69, VCAM1, WNK1, ZC3H12A, ZNF148

Gene list: Viral Myocarditis
Link: https://www.disgenet.org/browser/0/1/0/C0276138
